Organism: Homo sapiens
Source: miEAA, NPInter mature

microRNAs (3):
- hsa-miR-1268a
- hsa-miR-328-3p
- hsa-miR-1180-3p

microRNA set: POLR2I
